DNA recombination
Sus scrofa, Gene Ontology annotations

Any process in which a new genotype is formed by reassortment of genes resulting in gene combinations different from those that were present in the parents. In eukaryotes genetic recombination can occur by chromosome assortment, intrachromosomal recombination, or nonreciprocal interchromosomal recombination. Interchromosomal recombination occurs by crossing over. In bacteria it may occur by genetic transformation, conjugation, transduction, or F-duction.

Identifier: GO:0006310
Parent terms: is a DNA metabolic process
Child terms with annotated genes: recombinational repair (92); DNA strand displacement (1); mitotic recombination (17); DNA transposition (7); somatic cell DNA recombination (19); homologous recombination (46); DNA strand invasion (4); resolution of DNA recombination intermediates (8)
Aspect: biological process
Evidence codes: IBA biological aspect of ancestor; IEA electronic annotation

Genes annotated directly (4):
- EXO1 (exonuclease 1): involved in, IBA; IEA
- FEN1 (flap structure-specific endonuclease 1): involved in, IBA
- TOP3A (DNA topoisomerase III alpha): involved in, IBA
- TOP3B (DNA topoisomerase III beta): involved in, IBA

Genes annotated directly: involved in, IEA (34):
- RAG2 (recombination activating 2)
- FANCM (FA complementation group M)
- XRCC5 (X-ray repair cross complementing 5)
- ERCC1 (ERCC excision repair 1, endonuclease non-catalytic subunit)
- IHO1 (interactor of HORMAD1 1)
- EXD2 (exonuclease 3'-5' domain containing 2)
- SLX1A (structure-specific endonuclease subunit SLX1A)
- SUPV3L1 (Suv3 like RNA helicase)
- BRCA2 (BRCA2 DNA repair associated)
- LIG1 (DNA ligase 1)
- RPA3 (replication protein A3)
- SCAND3 (SCAN domain containing 3)
- A0A8W4FNM3
- RECQL4 (RecQ like helicase 4)
- PIF1 (PIF1 5'-to-3' DNA helicase)
- RPA1 (replication protein A1)
- RECQL5 (RecQ like helicase 5)
- LIG3 (DNA ligase 3)
- GIN1 (gypsy retrotransposon integrase 1)
- MEI4 (meiotic double-stranded break formation protein 4)
- RAD50 (RAD50 double strand break repair protein)
- RECQL (RecQ like helicase)
- BLM (BLM RecQ like helicase)
- RTEL1 (regulator of telomere elongation helicase 1)
- A0A5G2RLT5
- NSMCE4A (NSE4 homolog A, SMC5-SMC6 complex component)
- RAD52 (RAD52 homolog, DNA repair protein)
- RPA2 (replication protein A2)
- RAD51C (RAD51 paralog C)
- LIG4 (DNA ligase 4)
- F8S321
- THAP9 (THAP domain containing 9)
- WRN (WRN RecQ like helicase)
- MUS81 (MUS81 structure-specific endonuclease subunit)

Further genes annotated to more specific terms (126):
- HSF2BP (heat shock transcription factor 2 binding protein)
- PSMD14 (proteasome 26S subunit, non-ATPase 14)
- FANCD2 (FA complementation group D2)
- HUS1 (HUS1 checkpoint clamp component)
- RAD54L (RAD54 like)
- SPO11 (SPO11 initiator of meiotic double strand breaks)
- ERCC4 (ERCC excision repair 4, endonuclease catalytic subunit)
- CENPX (centromere protein X)
- BATF (basic leucine zipper ATF-like transcription factor)
- C1orf146
- ZGRF1 (zinc finger GRF-type containing 1)
- TEX11 (testis expressed 11)
- CDC7 (cell division cycle 7)
- POLL (DNA polymerase lambda)
- UCHL3 (ubiquitin C-terminal hydrolase L3)
- TCF3 (transcription factor 3)
- RAG1 (recombination activating 1)
- EXOSC3 (exosome component 3)
- MBTD1 (mbt domain containing 1)
- MCM9 (minichromosome maintenance 9 homologous recombination repair factor)
- RAD51B (RAD51 paralog B)
- TOP6BL (TOP6B like initiator of meiotic double strand breaks)
- PSMC3IP (PSMC3 interacting protein)
- HTATSF1 (HIV-1 Tat specific factor 1)
- HELLS (helicase, lymphoid specific)
- TEP1 (telomerase associated protein 1)
- INTS3 (integrator complex subunit 3)
- FIGNL1 (fidgetin like 1)
- DCAF1 (DDB1 and CUL4 associated factor 1)
- SMC2 (structural maintenance of chromosomes 2)
- SMC5 (structural maintenance of chromosomes 5)
- ATM (ATM serine/threonine kinase)
- RBBP8 (RB binding protein 8, endonuclease)
- GEN1 (GEN1 Holliday junction 5' flap endonuclease)
- NSMCE1 (NSE1 homolog, SMC5-SMC6 complex component)
- MEIOB (meiosis specific with OB-fold)
- DMC1 (DNA meiotic recombinase 1)
- NABP2 (nucleic acid binding protein 2)
- MND1 (meiotic nuclear divisions 1)
- CDC45 (cell division cycle 45)
- RMI2 (RecQ mediated genome instability 2)
- GINS2 (GINS complex subunit 2)
- SYCP1 (synaptonemal complex protein 1)
- REV3L (REV3 like, DNA directed polymerase zeta catalytic subunit)
- MCM5 (minichromosome maintenance complex component 5)
- INO80 (INO80 complex ATPase subunit)
- PCYT1A (phosphate cytidylyltransferase 1A, choline)
- ZMYND8 (zinc finger MYND-type containing 8)
- HFM1 (helicase for meiosis 1)
- UBR2 (ubiquitin protein ligase E3 component n-recognin 2)
- RMI1 (RecQ mediated genome instability 1)
- PRKDC (protein kinase, DNA-activated, catalytic subunit)
- MCM3 (minichromosome maintenance complex component 3)
- SYCE3 (synaptonemal complex central element protein 3)
- A0A8W4FGL5
- RFFL (ring finger and FYVE like domain containing E3 ubiquitin protein ligase)
- NFKBIZ (NFKB inhibitor zeta)
- SFR1 (SWI5 dependent homologous recombination repair protein 1)
- TONSL (tonsoku like, DNA repair protein)
- HSPD1 (heat shock protein family D (Hsp60) member 1)
- MSH3 (mutS homolog 3)
- KAT5 (lysine acetyltransferase 5)
- XRCC3 (X-ray repair cross complementing 3)
- SMC6 (structural maintenance of chromosomes 6)
- NIPBL (NIPBL cohesin loading factor)
- ZFYVE26 (zinc finger FYVE-type containing 26)
- A0A5G2R093
- SEM1 (SEM1, 26S proteasome complex subunit)
- HELQ (helicase, POLQ like)
- WDR48 (WD repeat domain 48)
- ZSWIM7 (zinc finger SWIM-type containing 7)
- PALB2 (partner and localizer of BRCA2)
- RAD51 (RAD51 recombinase)
- FIRRM (FIGNL1 interacting regulator of recombination and mitosis)
- CCNB1IP1 (cyclin B1 interacting protein 1)
- TOPBP1 (DNA topoisomerase II binding protein 1)
- RNF138 (ring finger protein 138)
- BRD9 (bromodomain containing 9)
- HROB (homologous recombination factor with OB-fold)
- CNTD1 (cyclin N-terminal domain containing 1)
- BRME1 (break repair meiotic recombinase recruitment factor 1)
- ASTE1 (asteroid homolog 1)
- PGBD5 (piggyBac transposable element derived 5)
- TOP2B (DNA topoisomerase II beta)
- EME1 (essential meiotic structure-specific endonuclease 1)
- ZCWPW1 (zinc finger CW-type and PWWP domain containing 1)
- SWSAP1 (SWIM-type zinc finger 7 associated protein 1)
- TRIP13 (thyroid hormone receptor interactor 13)
- C1H14orf39 (chromosome 1 C14orf39 homolog)
- RAD51AP1 (RAD51 associated protein 1)
- SAMHD1 (SAM and HD domain containing deoxynucleoside triphosphate triphosphohydrolase 1)
- FANCB (FA complementation group B)
- XRCC2 (X-ray repair cross complementing 2)
- SHOC1 (shortage in chiasmata 1)
- RAD21 (RAD21 cohesin complex component)
- SANBR (SANT and BTB domain regulator of CSR)
- MMS22L (MMS22 like, DNA repair protein)
- MCM7 (minichromosome maintenance complex component 7)
- RHNO1 (RAD9-HUS1-RAD1 interacting nuclear orphan 1)
- EXOSC6 (exosome component 6)
- BRCA1 (BRCA1 DNA repair associated)
- ANKLE1 (ankyrin repeat and LEM domain containing 1)
- NHEJ1 (non-homologous end joining factor 1)
- POLN (DNA polymerase nu)
- FBH1 (F-box DNA helicase 1)
- MRE11 (MRE11 homolog, double strand break repair nuclease)
- CENPS (centromere protein S)
- SLX4 (SLX4 structure-specific endonuclease subunit)
- GINS4 (GINS complex subunit 4)
- MCM8 (minichromosome maintenance 8 homologous recombination repair factor)
- XRCC1 (X-ray repair cross complementing 1)
- RFWD3 (ring finger and WD repeat domain 3)
- RAD54B (RAD54 homolog B)
- SPIDR (scaffold protein involved in DNA repair)
- HDAC10 (histone deacetylase 10)
- NSMCE2 (NSE2 (MMS21) homolog, SMC5-SMC6 complex SUMO ligase)
- AP5S1 (adaptor related protein complex 5 subunit sigma 1)
- BRIP1 (BRCA1 interacting helicase 1)
- RNF169 (ring finger protein 169)
- RNF8 (ring finger protein 8)
- MSH4 (mutS homolog 4)
- MSH2 (mutS homolog 2)
- SWI5 (SWI5 homologous recombination repair protein)
- SMC4 (structural maintenance of chromosomes 4)
- NABP1 (nucleic acid binding protein 1)
- EME2 (essential meiotic structure-specific endonuclease subunit 2)
